abnormal vestibular dark cell morphology
Mus musculus, Mouse Genome Informatics, Mammalian Phenotype annotations of single-gene genotypes

any structural anomaly in the nonsensory epithelial cells located above the vestibular melanocytes and adjacent to the sensory structures in the utricle and in the ampullae at the ends of each of the semicircular canals; these cells provide and maintain the high potassium ionic environment within the vestibular labyrinth and are therefore homologous to the marginal cells of the stria vascularis; they are joined to each other by tight junctions and provide a barrier between endolymph and perilymph

Identifier: MP:0004775
Parent terms: is a abnormal inner ear vestibule morphology
Child terms with annotated genes: vestibular dark cell degeneration (1)

Genes whose perturbation gives this phenotype (1):
- Kcne1 (potassium voltage-gated channel, Isk-related subfamily, member 1): Kcne1<tm1Sfh>/Kcne1<tm1Sfh> PMID:11223304
